Organism: Danio rerio
Source: FishEnrichr library GO Molecular Function 2018
Set type: genes annotated to a Gene Ontology molecular function

Genes (12):
- enpep (glutamyl aminopeptidase)
- erap2 (endoplasmic reticulum aminopeptidase 2)
- anpepb.1 (alanyl aminopeptidase, membrane b, tandem duplicate 1)
- npepps (aminopeptidase puromycin sensitive)
- trhde
- si:ch211-276a23
- erap1b (endoplasmic reticulum aminopeptidase 1b)
- erap1a (endoplasmic reticulum aminopeptidase 1a)
- dnpep (aspartyl aminopeptidase)
- lnpep (leucyl and cystinyl aminopeptidase)
- si:ch211-106j24
- anpepa (alanyl (membrane) aminopeptidase a)

Gene list: metalloaminopeptidase activity (GO:0070006)
